Organism: Homo sapiens
Source: DSigDB
Evidence: kinase inhibitor profiling, Roche panel

Targets (6):
- MAP4K4 (mitogen-activated protein kinase kinase kinase kinase 4): Ki 7.94328 nM
- MAP4K5 (mitogen-activated protein kinase kinase kinase kinase 5): Ki 3.98107 nM
- MINK1 (misshapen like kinase 1): Ki 1.25893 nM
- STK17A (serine/threonine kinase 17a): Ki 7.94328 nM
- SYK (spleen associated tyrosine kinase): Ki 6.30957 nM
- WEE1 (WEE1 G2 checkpoint kinase): Ki 0.251189 nM

Compound: Wee1 Inhibitor
